Set: MP:0001544 abnormal cardiovascular system physiology
Species: Mus musculus
Database: Enrichr library MGI Mammalian Phenotype 2017
Set type: genes associated with a phenotype

Genes (129):
- Aars1 (alanyl-tRNA synthetase 1)
- Ace (angiotensin I converting enzyme)
- Ackr3 (atypical chemokine receptor 3)
- Adipoq (adiponectin, C1Q and collagen domain containing)
- Adora2a (adenosine A2a receptor)
- Adra1d (adrenergic receptor, alpha 1d)
- Adrb1 (adrenergic receptor, beta 1)
- Agtr1a (angiotensin II receptor, type 1a)
- Aifm1 (apoptosis-inducing factor, mitochondrion-associated 1)
- Arid2 (AT-rich interaction domain 2)
- Arrb1 (arrestin, beta 1)
- Cacna1g (calcium channel, voltage-dependent, T type, alpha 1G subunit)
- Cacnb2 (calcium channel, voltage-dependent, beta 2 subunit)
- Ccr5 (C-C motif chemokine receptor 5)
- Cert1 (ceramide transporter 1)
- Cfp (complement factor properdin)
- Ckmt2 (creatine kinase, mitochondrial 2)
- Cnot3 (CCR4-NOT transcription complex, subunit 3)
- Col15a1 (collagen, type XV, alpha 1)
- Col1a1 (collagen, type I, alpha 1)
- Col5a2 (collagen, type V, alpha 2)
- Commd9 (COMM domain containing 9)
- Cox6a2 (cytochrome c oxidase subunit 6A2)
- Cyp51 (cytochrome P450, family 51)
- Dbnl (drebrin-like)
- Ddah1 (dimethylarginine dimethylaminohydrolase 1)
- Des (desmin)
- Dnah5 (dynein, axonemal, heavy chain 5)
- Dnm1l (dynamin 1-like)
- Egln1 (egl-9 family hypoxia-inducible factor 1)
- Eln (elastin)
- Epas1 (endothelial PAS domain protein 1)
- Epha3 (Eph receptor A3)
- F2r (coagulation factor II thrombin receptor)
- Fas (Fas cell surface death receptor)
- Fermt3 (fermitin family member 3)
- Fhl1 (four and a half LIM domains 1)
- Foxp2 (forkhead box P2)
- Foxp4 (forkhead box P4)
- Fxyd1 (FXYD domain-containing ion transport regulator 1)
- Gata3 (GATA binding protein 3)
- Gipc1 (GIPC PDZ domain containing family, member 1)
- Gja1 (gap junction protein, alpha 1)
- Gla (galactosidase, alpha)
- Hadhb (hydroxyacyl-CoA dehydrogenase trifunctional multienzyme complex subunit beta)
- Hbegf (heparin-binding EGF-like growth factor)
- Hdac2 (histone deacetylase 2)
- Hmox1 (heme oxygenase 1)
- Hopx (HOP homeobox)
- Hspb8 (heat shock protein family B (small) member 8)
- Htr2b (5-hydroxytryptamine (serotonin) receptor 2B)
- Ighm (immunoglobulin heavy constant mu)
- Ighmbp2 (immunoglobulin mu DNA binding protein 2)
- Il6 (interleukin 6)
- Itgb1 (integrin beta 1 (fibronectin receptor beta))
- Itgb8 (integrin beta 8)
- Jph2 (junctophilin 2)
- Kcna1 (potassium voltage-gated channel, shaker-related subfamily, member 1)
- Kcne3 (potassium voltage-gated channel, Isk-related subfamily, gene 3)
- Kcnh2 (potassium voltage-gated channel, subfamily H (eag-related), member 2)
- Elk3 (ETS transcription factor ELK3)
- Kl (klotho)
- Lep (leptin)
- Lepr (leptin receptor)
- Ltbp4 (latent transforming growth factor beta binding protein 4)
- Med1 (mediator complex subunit 1)
- Mir1a-1 (microRNA 1a-1)
- Mir1a-2 (microRNA 1a-2)
- Mir208a (microRNA 208a)
- Mir22 (microRNA 22)
- Mmp2 (matrix metallopeptidase 2)
- Mtm1 (X-linked myotubular myopathy gene 1)
- Myh6 (myosin, heavy polypeptide 6, cardiac muscle, alpha)
- Myoz2 (myozenin 2)
- Ncf1 (neutrophil cytosolic factor 1)
- Ndufs6 (NADH:ubiquinone oxidoreductase core subunit S6)
- Nfat5 (nuclear factor of activated T cells 5)
- Nfatc1 (nuclear factor of activated T cells, cytoplasmic, calcineurin dependent 1)
- Nos1 (nitric oxide synthase 1, neuronal)
- Nos2 (nitric oxide synthase 2, inducible)
- Nos3 (nitric oxide synthase 3, endothelial cell)
- Notch2 (notch 2)
- Nppa (natriuretic peptide type A)
- Npy1r (neuropeptide Y receptor Y1)
- Nrg1 (neuregulin 1)
- Ntf3 (neurotrophin 3)
- Oxt (oxytocin)
- Pdc (phosducin)
- Pdcd1 (programmed cell death 1)
- Pdlim5 (PDZ and LIM domain 5)
- Pdlim7 (PDZ and LIM domain 7)
- Ppara (peroxisome proliferator activated receptor alpha)
- Prkcd (protein kinase C, delta)
- Prokr1 (prokineticin receptor 1)
- Ptgir (prostaglandin I receptor (IP))
- Ptpro (protein tyrosine phosphatase receptor type O)
- Raf1 (Raf1 proto-oncogene, serine/threonine kinase)
- Rasa1 (RAS p21 protein activator 1)
- Rdh10 (retinol dehydrogenase 10 (all-trans))
- Rnf4 (ring finger protein 4)
- Rock1 (Rho-associated coiled-coil containing protein kinase 1)
- Rock2 (Rho-associated coiled-coil containing protein kinase 2)
- Ryr2 (ryanodine receptor 2, cardiac)
- Cd36 (CD36 molecule)
- Scn1a (sodium channel, voltage-gated, type I, alpha)
- Scn5a (sodium channel, voltage-gated, type V, alpha)
- Sgcd (sarcoglycan, delta (dystrophin-associated glycoprotein))
- Spp1 (secreted phosphoprotein 1)
- Shc1 (src homology 2 domain-containing transforming protein C1)
- Slc6a6 (solute carrier family 6 (neurotransmitter transporter, taurine), member 6)
- Slc8a1 (solute carrier family 8 (sodium/calcium exchanger), member 1)
- Smad6 (SMAD family member 6)
- Sod1 (superoxide dismutase 1, soluble)
- Sos1 (SOS Ras/Rac guanine nucleotide exchange factor 1)
- Srl (sarcalumenin)
- Tbx5 (T-box 5)
- Tbxa2r (thromboxane A2 receptor)
- Tgm2 (transglutaminase 2, C polypeptide)
- Tnni3 (troponin I, cardiac 3)
- Tnnt2 (troponin T2, cardiac)
- Trp53 (transformation related protein 53)
- Uvrag (UV radiation resistance associated gene)
- Vav3 (vav guanine nucleotide exchange factor 3)
- Vcan (versican)
- Vegfa (vascular endothelial growth factor A)
- Vegfb (vascular endothelial growth factor B)
- Xirp1 (xin actin-binding repeat containing 1)
- Xirp2 (xin actin-binding repeat containing 2)
- Ywhaq (tyrosine 3-monooxygenase/tryptophan 5-monooxygenase activation protein theta)
